Gene set: somite specification
Species: Danio rerio
Database: FishEnrichr library Phenotype GeneRIF
Set type: genes linked to the term through PubMed papers that mention both

Genes (19):
192346, bmp2b, dlc, dld, etsrp, etv5a, fgfr4, fli1, jam2a, lef1, meox1, mespba, notch1a, notch1b, notch3, ripply1, rnf11a, tbx16l, vegfaa
